# acetoacetyl-CoA hydrolase activity

Organism: Sus scrofa
Source: Gene Ontology annotations
Aspect: molecular function
Evidence codes: IEA electronic annotation

Catalysis of the reaction: acetoacetyl-CoA + H2O = acetoacetate + CoA + H+.

Genes annotated directly (1):
- ACOT8 (acyl-CoA thioesterase 8): enables, IEA

Identifier: GO:0047603
Parent terms: is a acyl-CoA hydrolase activity
